# MAP3K10 (mitogen-activated protein kinase kinase kinase 10)

Organism: Homo sapiens
Source: KEA3, ARCHS4.coexp library
Content: genes co-expressed with the kinase across public RNA-seq samples

Co-expressed genes (300):
AK5 EPB41L1 SBF1 CTIF GDI1 MMP17 CDK18 BRSK1 GNAO1 CADM3 ELFN2 MINK1 SLC12A5 GAS7 ADCY1 ABCA2 KIFC2 EEF1A2 SLC4A3 CAMKV TUBB4A MTSS2 CLSTN1 HPCAL4 NDRG2
B3GAT1 TMEM179 NCS1 SCN4B B4GALNT4 SLC6A17 NSMF CASKIN1 IQSEC3 PHF24 SCAMP5 TEF PHYHIP DMTN CAMKK2 ARHGAP33 TAFA5 BSN NRXN2 FAIM2 CBARP HPCA HCN2 CBX7 FBXL19
ATP13A2 KIAA0513 UNC13A RBFOX1 MAPK8IP3 MAPRE3 KNDC1 JPH3 CLIP3 ASPHD1 RNF112 SGSM2 PPFIA4 NGEF SYN2 MGAT5B PPP1R9B CTXN1 GDF1 HAPLN4 LGI3 RIMS3 TMEM278 KCNK4 PANX2
MAP1A KLC2 SRCIN1 GNG7 KCTD17 ADGRB2 FAM163B SYNPO MEGF8 KCNJ4 DVL1 TTBK1 CEND1 STXBP1 LRRC4B SLC8A2 SH2D5 KIF5A LINGO1 SLC25A22 ATP2B3 PSD PPP2R5B PRR36 PDXP
EVI5L PITPNM1 RAB6B CAMK2A NEURL1 TSPOAP1 PNMA8B LRTM2 SEPTIN5 DLG4 PRRT1 CACNG3 RBFOX3 ZBTB47 ABHD8 GABBR1 NRGN SNAP91 ARHGDIG CRACDL CPLX2 KCNC3 DIRAS1 ZNF358 FBXL16
TOLLIP ADGRB1 PLEKHB1 STMN3 OLFM1 PDE1B PPP1R1B APBB1 PRKCG GRIN2C DLGAP3 UNC5A TNK2 CALM3 APBA1 CERS1 ITPK1 CDH22 PDZD4 ACAP3 CLSTN3 CDK5R2 MAPK8IP2 DGKZ CRTC1
SMIM10L2A BTBD2 SYP DUSP8 GPR162 STX1B SPTBN2 PITPNM3 SHANK1 MGAT3 HIPK4 CPLX1 PRKAR1B PIP5K1C CHRM4 FBXO41 TLE5 PALM CELF3 KCNA2 CA11 RIMS4 LYNX1 PRRT2 RUSC2
RASD2 SOWAHA IGSF8 HRH3 NDRG4 ADGRL1 KCNN1 APLP1 RAP1GAP SLC25A23 TMEM151A CAMK2B RUNDC3A ATP2B2 SCAF1 NAPB TMEM151B DNM1 ARNT2 NYAP1 PI4KA FAM219A VAMP2 ADAM11 KIF3C
PRKCZ IDS GRIN1 MPPED1 KCNQ2 SEPTIN3 EXTL1 PACS2 AGAP2 ARHGEF4 SMIM10L2B DDN SYN1 KCNH3 SYNGR1 CARNS1 TOM1L2 PPP3R1 MAPK11 GRIK5 DNAJB2 ASPNAT PNCK PIANP CAMKK1
SYNDIG1L LMTK1 RNF208 PPP1R12C MBP KIF1A KCNT1 CACNG7 CNTNAP1 SCN2B CAMTA2 FBXO44 GIT1 RAB3A PACSIN1 CHRM1 ATP1A3 PLEKHM2 FBXO2 ATP1A2 SLC22A17 ADORA1 RPH3A PPP2R2C LMTK3
ARF3 CEP170B TMEM59L ATXN7L3 BRSK2 PAQR6 NPTXR ZER1 JPH4 KCNJ9 ABR MTURN MAPK8IP1 RAPGEF4 GABRD TMEM130 ANKRD24 CHST1 AGAP3 PPFIA3 SPTBN4 SV2A ADCY5 SYNGAP1 CHD5
SCN1B LRP3 PTPN5 TPPP SULT4A1 GALNT9 SLC17A7 SNPH PDE2A RAB11FIP4 REXO1 KCNAB2 DAGLA KCNS1 SNCB MAPT IQSEC2 APC2 FAM131B NCDN THRA PKD1 ARHGEF25 ENTREP2 ATN1
